# Human adenovirus 19 CR1-beta (gene: E3)

Organism: Homo sapiens
Source: Enrichr library Virus-Host PPI P-HIPSTer 2020
Set type: human proteins that interact, or are predicted to interact, with a virus or viral protein
Resource: http://phipster.org/

Genes (207):
A8MT79, ADGRA3, ADRB2, ALPK2, ALPK3, APP, ARF4, ARF6, ARHGEF4, ARL1, ARL11, ARL14, ARL15, ARRB2, ATM, ATP1B1, B2M, BAG3, BARD1, BCAN, BRCA1, BTNL10P, CADM2, CADM3, CD200R1,
CD200R1L, CD300C, CD300LG, CD4, CD8A, CDH2, CDK2, CEACAM16, CEACAM20, CEACAM21, CLMP, CNTN5, CNTN6, CRTAM, CSNK2A1, CTNNB1, DAAM1, DCC, DIAPH1, DTX3, DYNC1LI1, ECT2, EEF1A1, EEF1A2, EGFR,
ELAVL1, ENAH, ERAS, ESAM, ESR1, EVL, EZR, FASLG, FGFRL1, FMNL1, FN1, GNA11, GNA14, GNAI1, GNAI3, GNAL, GNAO1, GNAQ, GNAS, GPA33, GRB2, GSK3B, HAPLN2, HEPACAM, HHLA2,
HLA-B, HLA-DMA, HLA-G, HMCN1, HMCN2, HSPG2, ICAM1, ICOSLG, IGDCC3, IGFBP7, IGLON5, IGSF11, IGSF5, IGSF9B, IL1R2, IL1RAPL1, IL40, ITGA4, ITGB1, JAM2, JAM3, KAZALD1, KIR3DS1, KIT, LIG4,
LILRB1, LILRB2, LILRB5, LRFN4, LRRC24, LSAMP, LY6G6F, MERTK, MEX3C, MPZ, MPZL1, MPZL2, MSN, MUSK, MYBPC2, MYBPC3, MYBPHL, MYLK, MYOM1, MYOT, MYPN, NBN, NCAM1, NCR2, NEO1,
NEXN, NFASC, NKIRAS2, NPHS1, NPM1, NRG2, OBSCN, OBSL1, PALLD, PARP1, PARP4, PAXIP1, PCDHGB7, PDGFRB, PDGFRL, PFAS, PRTG, PSG2, PSMD4, PTPRB, PTPRD, PTPRF, PXDN, RAB14, RAB33A,
RAB8A, RAD23B, RALA, RFC1, RHOT2, ROBO2, ROR2, SCN2B, SEPTIN2, SFN, SIGLEC1, SIGLEC15, SIGLEC6, SIGLECL1, SIRPB2, SIRT1, SLAMF6, SLAMF7, SMAD3, SPEG, SRC, SRPK2, STAT1, STAT3, SUMO2,
TAPBPL, TMIGD1, TMIGD2, TP53, TRA, TRB, TRBC2, TRGC1, TRGV3, TRIB3, TRIM23, TTN, UBC, UBD, UNC5A, UNC5C, VARS1, VCAM1, VEGFA, VSIG2, VSTM1, VSTM2B, VSTM2L, VSTM5, WASF1,
XRCC1, YWHAB, YWHAE, YWHAG, YWHAH, YWHAQ, YWHAZ
